Organism: Homo sapiens
Source: Alliance of Genome Resources disease annotations
Evidence codes: IAGP association of genotype and phenotype

Associated genes (1):
- PROK2 (prokineticin 2): implicated, IAGP

Disease: hypogonadotropic hypogonadism 4 with or without anosmia
A hypogonadotropic hypogonadism that has material basis in heterozygous mutation in the prokineticin-2 gene (PROK2) on chromosome 3p13, sometimes in association with mutation in another gene.
Identifier: DOID:0090077
Synonyms: HH4; Kallmann syndrome 4; PROK2-RELATED CONDITION
Parent terms: is a autosomal dominant disease; is a Kallmann syndrome
